# Thymus Neoplasms

Organism: Mus musculus
Source: Rat Genome Database disease ontology annotations
Further genes annotated only to more specific terms: 4096
Evidence codes: EXP inferred from experiment; ISO sequence orthology

Tumors or cancer of the THYMUS GLAND.

Genes annotated directly (3):
- Hnf1b (HNF1 homeobox B): ISO from CTD PMID:39887605
- Cd274 (CD274 antigen): ISO from CTD PMID:28736328
- Trp53 (transformation related protein 53): EXP from CTD PMID:10850423

Identifier: DOID:9005161
Synonyms: neoplasm of thymus; thymic neoplasm; thymic neoplasms; thymic tumor; thymic tumors; Thymus Neoplasm
Parent terms: is a thymus gland disease; is a Thoracic Neoplasms
Child terms with annotated genes: thymus cancer (4096); Thymic Epithelial Tumor (1)
